antimicrobial humoral response
Homo sapiens, Gene Ontology annotations

An immune response against microbes mediated through a body fluid. Examples of this process are seen in the antimicrobial humoral response of Drosophila melanogaster and Mus musculus.

Identifier: GO:0019730
Parent terms: is a humoral immune response; is a defense response to symbiont
Child terms with annotated genes: antibacterial humoral response (80); antifungal humoral response (12); antimicrobial humoral immune response mediated by antimicrobial peptide (131)
Aspect: biological process
Evidence codes: IBA biological aspect of ancestor; IDA direct assay; IMP mutant phenotype; TAS traceable author statement

Genes annotated directly (7):
- AZU1 (azurocidin 1): involved in, IMP in interaction with taxon 562 PMID:11994286
- COLEC11 (collectin subfamily member 11): involved in, IDA PMID:20956340
- CST9 (cystatin 9): involved in, IDA PMID:23922243; IBA
- CST9L (cystatin 9 like): involved in, IBA
- CST9LP1 (cystatin 9-like pseudogene 1): involved in, IBA
- DEFA4 (defensin alpha 4): involved in, IDA in interaction with taxon 1351 PMID:2500436
- F2RL1 (F2R like trypsin receptor 1): involved in, IDA PMID:21501162

Genes annotated directly: involved in, TAS (5):
PRSS2, LYZ, SLC11A1, PRTN3, PRSS3

Further genes annotated to more specific terms (166):
ADM, ANG, APP, B2M, BPI, BPIFA1, CALCA, CAMP, CCL1, CCL11, CCL13, CCL14, CCL15, CCL16, CCL17, CCL18, CCL19, CCL2, CCL20, CCL21, CCL22, CCL23, CCL24, CCL25, CCL26,
CCL27, CCL28, CCL3, CCL3L1, CCL4, CCL4L1, CCL5, CCL7, CCL8, CTSG, CX3CL1, CXCL1, CXCL10, CXCL11, CXCL12, CXCL13, CXCL14, CXCL2, CXCL3, CXCL5, CXCL6, CXCL8, CXCL9, DAO, DCD,
DEFA1, DEFA3, DEFA5, DEFA6, DEFB1, DEFB103A, DEFB118, DEFB126, DEFB127, DEFB130A, DEFB131A, DEFB4A, DMBT1, ELANE, F2, FAM3A, FAU, FGA, FGB, GALP, GAPDH, GNLY, H2BC10, H2BC11, H2BC12,
H2BC12L, H2BC13, H2BC14, H2BC15, H2BC17, H2BC18, H2BC19P, H2BC20P, H2BC21, H2BC26, H2BC3, H2BC5, H2BC9, HAMP, HLA-A, HLA-E, HMGN2, HRG, HTN1, HTN3, IGHA1, IGHA2, IGHD, IGHE, IGHG1,
IGHG2, IGHG3, IGHG4, IGHM, IGKV3-20, IL36RN, JCHAIN, KLK5, KLK7, KNG1, KRT6A, LEAP2, LGALS3, LPO, LTF, MUC7, NPPB, NPY, NTS, PF4, PF4V1, PGLYRP1, PGLYRP3, PGLYRP4, PI3,
PLA2G1B, PLA2G6, POMC, PPBP, RARRES2, REG1A, REG1B, REG3A, REG3G, RNASE3, RNASE4, RNASE6, RNASE7, RPL30, RPL39, RPS19, S100A12, S100A7, S100A9, SEMG1, SEMG2, SLPI, SPAG11B, SPRR2A, STATH,
TAC1, TF, TOR2A, TSLP, VIP, WFDC10A, WFDC10B, WFDC11, WFDC12, WFDC13, WFDC2, WFDC3, WFDC5, WFDC9, XCL1, XCL2
